Organism: Mus musculus
Source: miEAA, GO Annotations indirect mature

microRNAs (13):
mmu-let-7b-5p, mmu-miR-124-3p, mmu-miR-15a-5p, mmu-miR-17-5p, mmu-miR-1896, mmu-miR-1954, mmu-miR-26a-5p, mmu-miR-301b-3p, mmu-miR-326-3p, mmu-miR-330-5p, mmu-miR-466g, mmu-miR-692, mmu-miR-7b-5p

microRNA set: histone deubiquitination (GO:0016578)
